Organism: Gallus gallus
Source: miEAA, miRBase Chromosomes mature

microRNAs (1):
- gga-miR-1777

microRNA set: AADN04011948.1
